FCGR3A
Homo sapiens, miEAA, NPInter mature

microRNAs (19):
- hsa-miR-635
- hsa-miR-591
- hsa-miR-1197
- hsa-miR-1302
- hsa-miR-1298-5p
- hsa-miR-3122
- hsa-miR-181d-5p
- hsa-miR-4298
- hsa-miR-148b-3p
- hsa-miR-181a-3p
- hsa-miR-3156-5p
- hsa-miR-3160-3p
- hsa-miR-181c-3p
- hsa-miR-1279
- hsa-miR-891b
- hsa-miR-181b-5p
- hsa-miR-3145-3p
- hsa-miR-556-3p
- hsa-miR-4262
